microRNA set: Zfp882
Species: Mus musculus
Database: miEAA, miRTarBase mature

microRNAs (32):
mmu-miR-3470b, mmu-miR-1199-5p, mmu-miR-3089-5p, mmu-miR-302b-3p, mmu-miR-5135, mmu-miR-3099-3p, mmu-miR-329-3p, mmu-miR-126a-5p, mmu-miR-466i-3p, mmu-miR-1195, mmu-miR-302a-3p, mmu-miR-669f-3p, mmu-miR-875-3p, mmu-miR-5125, mmu-miR-362-3p, mmu-miR-3085-3p, mmu-miR-294-3p, mmu-miR-5127, mmu-miR-129-1-3p, mmu-miR-3064-5p, mmu-miR-291a-3p, mmu-miR-3087-3p, mmu-miR-105, mmu-miR-302d-3p, mmu-miR-483-5p,
mmu-miR-129-2-3p, mmu-miR-1896, mmu-miR-694, mmu-miR-804, mmu-miR-150-5p, mmu-miR-295-3p, mmu-miR-3110-5p
